D(CH2)5[TYR(ME)2,THR4,TYR-NH29]OVT
Homo sapiens, DGIdb

Targets (4):
- AVPR2 (arginine vasopressin receptor 2): inhibitor; GuideToPharmacology
- AVPR1A (arginine vasopressin receptor 1A): inhibitor; GuideToPharmacology
- OXTR (oxytocin receptor): inhibitor; GuideToPharmacology
- AVPR1B (arginine vasopressin receptor 1B): inhibitor; GuideToPharmacology
